# regulation of neutrophil degranulation (GO:0043313)

Organism: Rattus norvegicus
Source: miEAA, GO Annotations indirect mature

microRNAs (1):
- rno-miR-542-3p
